# liothyronine

Organism: Homo sapiens
Source: DSigDB
Evidence: approved drug, ChEMBL activity

Targets (5):
- CYP1A2 (cytochrome P450 family 1 subfamily A member 2)
- CYP2C19 (cytochrome P450 family 2 subfamily C member 19)
- CYP2C9 (cytochrome P450 family 2 subfamily C member 9)
- CYP2D6 (cytochrome P450 family 2 subfamily D member 6 (gene/pseudogene))
- CYP3A4 (cytochrome P450 family 3 subfamily A member 4)
